tRNA C3-cytosine methylation
Sus scrofa, Gene Ontology annotations

The process whereby a cytosine in a tRNA is methylated at position 3 of the cytosine.

Identifier: GO:0106217
Parent terms: is a tRNA methylation
Aspect: biological process
Evidence codes: IBA biological aspect of ancestor; IEA electronic annotation

Genes annotated directly (2):
- DALRD3 (DALR anticodon binding domain containing 3): involved in, IBA; IEA
- METTL6 (methyltransferase 6, tRNA N3-cytidine): involved in, IEA
